ornithine-oxo-acid transaminase activity (GO:0004587)
Mus musculus, miEAA, GO Annotations indirect mature

microRNAs (1):
- mmu-miR-181a-5p
